Organism: Danio rerio
Source: Alliance of Genome Resources disease annotations
Evidence codes: IEA electronic annotation

Associated genes (1):
- fancg: implicated via orthology, IEA based on FANCG (Hsa)

Disease: Fanconi anemia complementation group G
A Fanconi anemia that has material basis in homozygous or compound heterozygous mutation in the XRCC9 gene on chromosome 9p13.
Identifier: DOID:0111086
Synonyms: FANCG; FANCG-related disorder
Parent terms: is a monogenic disease; is a Fanconi anemia
